Organism: Mus musculus
Source: Enrichr library JASPAR PWM Mouse 2025
Set type: genes with a predicted binding motif of a transcription factor near the promoter
Resource: https://jaspar.elixir.no/

Genes (2499):
Chst9, Gpd1l, Actl7b, Impact, Cers6, Fbxl17, Pygm, Dytn, ZNF845, Tmem258, Urm1, Zic5, Lfng, Tnfrsf11b, Kcnip2, Actrt1, SLCO6A1, Ang, Sdf2l1, Frem2, Myl9, Irak3, Marchf5, Cep131, Tmem203,
GTF2IRD2B, Sh3glb2, Gamt, ZNF429, Sppl2a, Gpr135, Pxmp2, Peds1, Calhm4, Dok3, Kcnh5, Styx, Pnliprp1, Pkn1, Coq10a, Ptprcap, Nufip1, Frem3, Fshb, Txndc5, Glul, B4galnt3, Atp8b1, Rnaseh2a, Acot4,
Mrpl40, Abcc9, Zfp703, SLFN11, Krtap3-3, Slc9d1, Tctn3, E2f1, Hsf2, Fam217b, Tnfaip3, Adam20, Sapcd1, Arrdc1, Clip2, Stc1, Frmpd1, Defa6, Pou3f3, Adamts2, Prxl2c, Krt35, Lonp1, Gpr162, Pacs1,
Eif4g2, Asb5, Irs4, Aldh3a1, Iqsec1, Arhgef7, Zar1, Phtf2, Cct7, Eif4ebp1, Rdh16, Klk1, Itgb5, Msx1, Tm7sf2, Nsmaf, Saxo1, Cby3, Pde4dip, CYP4F8, Ear3, Acaa1a, Zdhhc4, Zcchc17, Ankrd61,
Prkd2, C2cd4c, Igfbp3, Hrnr, Cyp2r1, Tgm1, Rassf10, Plppr3, Plvap, Sycp3, Aqp6, Il36rn, Pik3ap1, Cpeb3, Or4b1, Tstd1, Gpr176, Tmem215, Dmtf1, Lrat, Prkcsh, Tada2b, Tbcb, Cbr1, Mmp25,
Slc17a6, D5Ertd579e, Zmym5, L3mbtl4, H2bc11, Shh, Rnf166, Casq2, CYP2J2, Mlxipl, Bloc1s2, Klhl40, Cops3, Mageb6-ps, Zg16, Tnp2, Cd27, Tgm4, Chia1, Stk25, CST9L, Nol9, Stx12, Crh, Igfbp6,
Cmtm8, Tram1, Septin6, Asb10, Cdc5l, Trnp1, Serpine3, Man2b2, Tnpo2, Nasp, Acd, Slc13a4, Evx1, Marchf9, Ndufaf3, Arl4c, Misp3, Lypd1, Havcr2, Nectin1, Nedd8, Ncapg, Or2w3, Agrp, Slc27a5,
Serpinb9, Cdc34, Xkr4, Nkx6-2, Krt78, Mpv17l, Tapbpl, Samd12, Nup153, Fem1c, Pdhx, Pnma3, Tonsl, Myb, Krt10, Tbc1d19, Cfap73, Adgrl3, Kpna2, Pcmtd2, Dgkk, Gdnf, Ikbip, Utp25, Trit1,
Mprip, Brd1, Nkpd1, Ankrd10, Klhl33, Lrrc8c, E2f3, Fndc10, Sertad4, Aebp2, Ganab, Ffar2, Clcn6, H2ac4, Trim9, Pcif1, Vps16, Or2b11, Ralgps1, Adgrg6, Akr1d1, Cabp4, Gpr20, Mettl14, Kdm1a,
Rrp7a, Frat1, Abhd14a, Or8d1, C1qtnf3, Erp29, St3gal5, Slc23a3, Marco, Rpp21, Cytl1, SLCO1A2, Edaradd, Filip1l, Dll4, Lgals3, Avpr1b, Tinf2, Cenpm, Ak3, Jakmip2, Ciz1, Iqcb1, Celsr1, S100g,
Tbx4, Acsf3, Nlrp3, Ferry3, A2m, Stard8, Atp2b3, Krt9, Siglece, Kcnf1, Orai2, Ppy, Gba2, Gdf6, Trpv1, Tacr1, Lonrf1, Cdkn2c, Wdr20, Sap18, Tfap4, Pld6, Cnnm3, Inha, Pnpla7,
Slc19a1, Tmem214, Pcdha4, Tmod3, CYP3A5, Fyco1, Cadm4, Gdf15, Gabrd, Timp2, Lin28a, Asah1, Gpbar1, Calhm1, Trib2, Ascc2, Gpr25, Mapda, KIAA2012, Man2a1, Tmc6, Mpp3, Hmgcl, Sart1, Map4k2,
Jcad, Cbln1, Cep290, Klhl20, D630045J12Rik, Chst2, Acot11, Il17f, Dleu7, Ttbk2, Tspan10, Samd7, Trim26, Acot9, Fam3d, Lypla2, Nbea, Trim11, OR52E6, OR4A16, Tspan32, Erich4, Pabpc1l2b, OR4C45, Slc12a3,
Slc25a42, Tmprss4, Marcks, Glg1, Cgref1, Zfp775, Sir2l1, Tmppe, Plp1, Aadacl4, Pigq, Socs6, Klhdc9, Kank4, Gsap, Txlnb, ST20-MTHFS, Cntn6, Magi3, Tmem238, Rplp1, Tnfrsf17, Polr2i, Ttll7, Dnajb5,
Klhl32, Krt75, Atp2a2, Tlr9, Sp7, Lcn6, Pou4f2, OR8G5, SPATA31F1, Bmx, Mnx1, Agxt, Ripor3, Afg3l2, Ranbp9, Dnajc1, Celsr2, Klhl1, CLEC4C, Cfap210, Zyg11b, Tmem164, Hid1, Plxna4, Rhebl1,
Sidt2, Ccrl2, Dipk2a, Asph, Nbr1, Bicdl1, Tmem235, Mrps34, Rfesd, Eif4e1b, Acadvl, Dnaaf6, Capn3, Fcamr, Ccl8, Macroh2a1, Tent5a, Serpina9, SIAH1, Slc44a4, Th, Usp9x, Ndufb6, Trmt13, Muc6,
Npsr1, Tmem82, Ing1, Cux2, Pla2g2c, Snrpd2, Olfml2a, Mxd1, Apbb2, Map6, Vcf2, Potefam1, Ide, Mybpc3, Lgals12, Sobp, C3, Adamtsl2, Slc7a6os, Smim29, Tdrd5, Dbndd1, Psmb9, Hdgfl1, Cyp1b1,
Abcb6, Lpin1, ZNF483, Mmp28, Unc13c, Lrrc75a, Spc24, Krtap26-1, Plp2, Btc, Cxxc1, Apba1, Pitx3, Map3k9, Rbm24, Odaph, Tmem38b, Pnpla2, Slc60a1, Strbp, CLDN34, Or4c12, Triml1, Fgf17, Cd200r1,
Jazf1, Pard3b, Lcat, Fes, Erh, Gal3st1, Cdc23, Sdf2, Ndst4, Slc18a3, Fut4, Lrrtm4, Tmem25, Mcur1, Bahcc1, Surf6, Selenof, Fbxw4, Guca2a, Lrrc25, Sowahd, Spcs3, SLFN12L, Rbm20, OR7E24,
Drd3, Slc35g2, Slc35d3, Zcchc12, Lztr1, Zp2, Dyrk1a, Bin2, Arl6ip5, Npy5r, Dnase1l3, Ralgapa1, Palm, Klk6, Cited2, Rft1, Alyref, POLGARF, Zscan25, Dcun1d2, Capn6, Ndor1, ANXA8L1, Rrm2, Slc44a1,
Adh7, Idi2, Il22, Elavl2, ALPP, FAM9B, Usp5, Cel, Med10, Tex13b, Vdac2, Pdzd8, Srd5a3, Whrn, Pank1, Ces1g, Slc9a3, Msh4, Tac2, Tmbim4, Krtap1-4, Igfbp1, Cep152, Tbc1d5, Ptges3l,
Sct, Galnt18, Phf24, Nup188, Stat2, Nppc, Klf14, Faim, Kcnc4, ZNF804B, Anxa9, Or2a14, Gjc2, Pspn, Or2h1, Gne, Angptl2, Mrc2, Laptm4b, Myh9, Krt2, Pdf, Wnt2b, Trp53rkb, Etaa1,
Pgap3, Flt1, Arhgap44, Kcnj6, Pnliprp2, Il17rc, Exoc3l, Olfml1, Ddx56, Otp, Rap1gap2, Pcnx4, Krtap29-1, Zmat4, Lrp5, Dhh, Or4c15, ZNF34, Mmp19, Thsd7a, Rad51ap1, Mpp4, Pabpn1l, Spag6, Cggbp1,
Nfkbie, Ctcfl, Aoc1, MS4A6A, Ndufa13, OR7G1, Arhgef37, Stab1, Gsdma, Kctd12, Tph2, Pomk, Npm2, Mybphl, Calm3, Stx11, Sco2, Sh2d4b, Ntng2, Odf2l, Lrrcc1, Lrif1, Dgkh, Dsc3, Trpm2,
Gatd1, Zbtb2, Dnaaf3, Zcchc24, REG1B, Pcdhb2, Tmem178b, Tmem59l, Rufy1, Fra10ac1, Gps1, Rrp1b, Cort, Tpmt, Slc22a17, Rps6ka2, Gnpda1, Ryr3, Thrsp, Arhgef6, Rassf4, AU040320, Ssr2, Ruvbl2, Itih3,
Mcc, Selenbp1, CCL23, Hoxa11, Krt73, Pja2, Or5v1, Dipk2b, Kcnmb1, Dpy19l3, Ssx2ip, Gpr108, Natd1, Ints15, Ube2q1, Ahcy, PNMA6F, Kcnk6, Wtap, Klf12, Bclaf3, Or4e1, Serpinb6a, Nexmif, Axin1,
Sc5d, Man2c1, Tent5b, Pttg1ip, Cimip6, Hs1bp3, Il13, Phgdh, Mycn, Sh3bgrl, Ilrun, Gsg1l, Fibin, Rbm45, Ctu2, Large1, Hipk3, Acss1, RGPD1, Otof, Kcnt1, Susd1, ADH6, Cul1, Tmem65,
Ank2, Pdzd7, Setd4, Dscam, Pradc1, Zdhhc16, Snx32, Gpr152, Sardh, C2cd4d, Slc39a14, Morc1, Trib3, Akap13, Degs1, Dusp28, TNFRSF10D, Spz1, Synrg, Eif2ak2, Klhl17, Krt33a, Prdx5, Nap1l2, Rbsn,
Rab27b, Nkain2, Prpf18, Pgc, Etv5, Cldn1, Fgfr3, Gdf7, Ing3, Trio, Krtap16-1, Galntl6, Prss38, Tgoln2, Ppfia2, Gpr146, Phospho2, Tmem121b, Acan, Ncdn, Grep1, Adamts1, Cnfn, Calcoco1, Mroh6,
Sry, C1qtnf1, Retn, Otud3, Ptk7, Zfp219, Zfp521, NOMO3, Asdurf, Crb2, Smox, Tmem81, Rab38, Bpifa3, Cxcl3, Insyn2b, Prok2, Clcnka, Sncg, Fam222a, Gpr107, Ddit4, Or5b3, Mark2, Armc1,
Upk1a, Aldh3b2, Lin7b, Htr7, Sbk1, Wbp1, Gpatch2l, Map1lc3a, Trpc1, Osbpl8, Rab26, Smoc2, Neurog3, Slc27a3, Rassf3, Fbxo6, Dnase1l2, Atp1b1, Tgfb1, Trem2, Vsig1, Metrn, Shcbp1l, Tubb4a, Zfp91,
Aida, Dtd1, Atxn1, Lamtor3, Letmd1, Awat2, Ptprk, Msto1, SERHL2, Srms, Sned1, Tenm2, Elmod1, Diras1, Tnnt2, Kbtbd12, Sdc4, Cmtm7, Ghdc, Comp, Vgll1, Fam174c, Or8b12, Erp27, Copz1,
Taf6l, Dcaf5, Krt8, Ugt1a7c, OR5H15, Celf3, Sytl1, Scart1, Atp4a, Sipa1l3, Rln3, Prlhr, Prdm8, Isl1, Ppp2r2d, Cpz, Aftph, Grip2, Lhfpl3, Atp2c2, Nat8, Ccdc170, Pou3f2, Npw, S100a9,
Nudt11, Tpgs1, Adamts10, Ggt5, Plpp6, Ermp1, Mixl1, Mapk11, Slc36a3, Fndc8, Chd6, Spint2, Trim58, Nog, Dph2, Osbpl10, Evc2, Itgb2, Deaf1, Pde4d, Cdk8, C1qtnf5, Sltm, Fndc11, Fbln1,
Phf21a, Ppm1h, Gns, Atxn2l, Cdca8, Thap7, Pgpep1l, Golt1a, Xpnpep2, Cabcoco1, Htr6, Stmn4, Gpr88, F2rl3, Lzts1, Gak, Abhd18, PPP1R2C, Psmg2, Bpnt1, Myh3, Pzp2, Kcnk9, Mfap1a, Disc1,
Armc8, Rsad2, Praf2, Fastkd1, Slc25a24, Podxl2, Tmem80, Zfp341, Slamf9, Apol7a, Samsn1, Ankrd33, Cd209a, Tor1aip1, C1d, Kcna10, Bean1, Or5an1, Vpreb1a, Fbxo32, Atp1a4, Cdr2, Dpf3, Tmem132a, Polg2,
Znhit3, Fasn, Noa1, SPIN2B, Zfp511, Pi15, Pllp, Nxph3, Tceal6, Tsnax, Ptx4, Tceal7, Entrep3, Cd160, Comtd1, Stxbp5, Slc25a46, Stox1, Ccdc9b, Vps9d1, Asb1, Pou3f4, Cd300lf, Pde6b, Parp8,
Lrrc14b, Rcl1, SERPINA3, Prrg1, H2bc13, Svs3a, Aig1, Eda, S100a2, Gjd3, Arhgap40, Pdpk1, Noto, Pagr1a, Dusp15, Ankk1, Prom2, Mrgpre, Grin2a, Mroh5, Nanos3, Sntb1, CYP4F12, Chrna1, Id1,
Disp2, Oas1b, Sgk3, Gng3, Lrrc55, Gnai1, Glyctk, ZNF648, Degs2, Abcb10, Reep2, Or51f1, Depp1, Camk1g, Magea10, Samtor, Prcd, Tmtc1, Ddhd1, Kiss1r, Ift27, Larp7, Hnf1a, Ikzf5, Kcna6,
Epb41l4b, Igfbp7, Tmem109, Zmat3, Lsamp, Arhgap12, H4C15, Cdk2ap1, Bmf, CYP21A2, Kcnma1, Adamts4, Fzd1, Ppwd1, Tarbp1, Socs1, Pgam2, Fa2h, H2aj, Ovol3, Ppp3ca, Adamts18, Dnmt3b, Slc25a37, Spg11,
Sh3kbp1, Aknad1, VN1R5, Cnih3, Dnpep, Aebp1, Rnf139, Fam124b, Ankrd1, Pcdh12, Lrrfip1, Slc5a5, Rnf212, Crlf3, Ppt1, Chrd, Itga1, Slc22a13, Prph2, Fam110a, Epha10, Nalcn, Esd, Fbxo40, Tmem175,
Ripk2, Dph7, Areg, Sytl4, Pfn2, Ubqlnl, Hmga2, ZNF395, Snapc3, Dynlrb2, Ppp6c, Clasp1, Ankrd2, Lgi2, Clic3, FAM72D, Rnaseh2b, Apcs, Tmem278, Maml1, Cav3, Scn1b, Stk38, Twsg1, Spint4,
Slc22a5, Sh3glb1, Arid3b, Prkch, Lpin3, Ak1, Zfp580, Gcnt1, Zfpm1, Tceanc2, Fgf12, Ttll11, Pcdhb5, Ccdc201, Cecr2, Tmem98, BUB1B-PAK6, Fam167a, Irx5, Ston2, Trmu, Pip4k2a, Siah2, Lrig2, Sytl5,
Caap1, Ust, Mycbp2, P2ry2, Il12a, UGT1A3, Hsf4, Adcy8, Cpne9, Mx1, Fut9, Hdac9, Erlin1, Fpr2, Tmem176b, Nkx2-4, F8, P2ry13, Neil1, Gabrp, Tbc1d8, Vwa1, Neto1, Htra3, Gdf5,
Ankrd46, Rsl24d1, Creld1, Ak8, Glb1, Sapcd2, Triap1, Rnf214, Hspa5, Csrp1, Catsper1, Ass1, Fzd4, Trim69, Elf4, Ttll12, Ephx3, Sepsecs, Sohlh1, Plbd1, Gpx6, Acsl1, Syn3, Kpnb1, Tmem182,
Bmp6, Cnbd2, Dis3l2, Ret, Cfap70, Trp53inp1, Mapk1ip1l, Rrad, Snd1, Megf9, Mkx, Hamp, Clrn1, Pex12, Sh2d1b1, Ccdc177, Kcnk16, Abhd6, Drd2, Ttc13, Txndc16, Metap1, Abca2, Nmu, Mllt3,
Gpc2, Trarg1, Ptprt, Syap1, Pcdhga5, Nap1l3, Rrn3, Rock1, Sh3tc1, Tnfrsf25, Avpr1a, Kdm6a, Gtf3c4, Garin2, Wdr27, Xkr7, KRTAP10-11, Dolk, Kifbp, Syngap1, Trim60, Ablim3, Tmem45b, Or4d2, Snurf,
Nutf2, Mcub, Cidea, Ssc5d, Tbc1d30, Dtx1, Il25, Klhl41, Spam1, Olfm2, Ptprn2, Slc10a4, SERPINA1, Fig4, KRTAP13-3, Fkbp3, Galns, Krt84, Synm, SERPINB1, Fam177a, Tm9sf3, Adamts19, Os9, Lrtm2,
Cyp2s1, Gpr180, Coq8a, Scn7a, Lemd3, Atp5f1b, VN1R4, Cdin1, Ppp1r17, Trpc5os, Fam135b, Gucy1a2, Atp2b4, Pld4, Spef2, Slit3, Rassf1, Dagla, Sprr4, Adam32, Astl, Hgfac, Crot, Ccni, Rnf10,
Maz, TAS2R10, Clip1, Slc38a10, Akap10, Kdm7a, Herc6, Ehf, Idi1, Kat6a, Dpep2, Acadsb, Lix1l, Smim46, Mroh1, Ttll3, Prpsap1, Mrpl21, OR4C6, Pdxp, Klhdc7a, Cdca3, Jmjd8, Six2, Rftn1,
Angpt2, Egln1, Folr2, Dusp12, Lrba, Vash2, Dio3, Mpz, Rtl8c, Elfn2, Arid4a, Calhm3, Fgf22, Mbd5, Zscan21, Trappc2l, Fbxl2, Setd1b, H2bc4, Sfxn3, Mst1r, Gucy1a1, Tppp3, Lcn12, Rnase10,
Ptpn23, Frrs1l, Catsperq, CNTNAP3C, Krt16, Spns2, Rhcg, Prss50, Rasd1, Tmem233, KRTAP4-3, Tmem245, Asb9, Ptk2b, Mavs, Nhlrc1, Gatm, Cd74, Mtfr1, Ccl7, Slc5a11, Cirbp, Svop, Ier5l, Ccdc85b,
Tusc1, Gipc2, Fundc2, Prrt4, Gprin3, Erc2, Snrnp40, Homer2, Lsm2, DEFB4B, SMIM10L2B, Entpd1, Il1r2, Pdia4, Ccdc142, Efcab8, Slc6a20b, Hexb, Fbxo16, Sos1, Tmed3, Pgrmc2, Chek1, Gatc, Krtap4-1,
Steap4, Npas3, Capns2, Gnat3, Krt76, Pdzrn3, Alg8, Chmp6, C4a, Khdrbs1, Plcxd1, Trappc11, Acta2, Spns1, Cbfa2t3, KIAA0930, Ormdl3, Rtl4, Mt4, Cyth4, Foxred2, Msantd5, Krt39, Lrrc75b, Gstm3,
MZT2B, Creb3l3, Cbx4, Peli1, Bend5, Or8k3, Smim13, ZNF892, Rufy2, Reps2, Sprtn, Arhgef28, Pou3f1, Fam229a, Mocos, Cd55, Ccdc149, Gpr139, Cyp17a1, Man1c1, Trim50, Pipox, Spo11, Clcn1, Npas2,
PPP1R2B, Galk1, Wdfy4, Zc3hav1l, Dlx6, Mmel1, Gpr26, Tmem200c, Ankle1, Ifit3, Ppp1r3d, Krtap5-2, Hrc, Stxbp6, Plin4, Brip1, Ttr, Csta1, Tex13d, Tmem60, Zmynd10, Med14, Smoc1, Sox4, Rxfp4,
Pdk2, Dnai1, TAAR8, OR5P2, Mindy4, ZNF623, Rfng, Ppp1r3f, Fkbp2, LOC112694756, Dock4, Ndrg3, Tepsin, OR14A2, Capn8, Acot1, Gpr155, Xrra1, Rrbp1, Fcer1g, Ephb2, LILRB5, Mia3, Ihh, Ppp1cc,
Rnf157, Prps2, Chga, Wipi1, Bcl11b, Creld2, Cnot2, P3h4, Orc4, Nfkbia, Metap1d, Wfikkn1, Cd70, Tesk1, Cdk5r2, Kdm1b, Vav3, Cadm2, Ndufb10, Aff2, Efna3, Garin3, Marchf2, Snrpf, Sarm1,
Ddr1, Trp53i11, Pidd1, Fn1, Senp2, Cybb, Rbm6, Irs1, KRTAP4-12, Acod1, Gpr52, Plat, Rsu1, Usb1, Colec11, Fau, Uhmk1, Prima1, Tdrd6, Rsph6a, Hook2, Mageb2, Nalf1, ZNF274, Pcdh8,
Col12a1, Gdf11, Cdh5, Snx18, Vbp1, Srpk3, Nhsl3, Nras, Qpctl, Nle1, Epb42, Zfp451, Insm1, Crtac1, Dner, Pik3r1, TAS2R14, Ms4a1, Hsd17b2, Cops6, Dpcd, Irf2bp1, Ino80b, Hpse2, Ywhaz,
Mapre2, Eif4a3, Serpinb8, Gabrq, Tomm34, Calhm2, Cfh, Tcf20, Lmf2, Myh1, Itgb8, Adora2b, Pex5, Six4, Gpr37, Npr1, Fam13b, C1ql3, CHRFAM7A, Nploc4, Med17, Svip, Ank, Gata5, Nlrp4e,
Rcan3, Mrpl47, Cdc42ep3, Cst3, Nup210, Tbx3, Alpk3, Cdh15, Zfp532, Blvra, Anapc11, Slc34a3, Ndufb5, Bbox1, Numbl, Acot12, Fn3k, Mkrn3, Cd300c, Rec8, Mospd1, Ptpn7, Dsg1a, Pank4, Fbxw10,
Tmem135, Aar2, Irf2bp2, Cyfip2, Reck, Gprc5a, Galnt15, Tbl3, Atp1a2, Edf1, Kdm2a, Ado, SSX4B, Slc11a2, Azin1, Scrn1, Clec2d, Hdac5, KHDC1L, Wfdc8, Spock2, Als2cl, Pcyox1, Lsm12, Zfp367,
UTP14C, Il20, Slitrk2, Mtarc2, Ifna7, Hspb9, Rack1, Prepl, Gprin1, Unc93a, Sft2d1, Rbm46, Nudt15, Card10, Ldhd, Ttc7, Vps51, Krt32, Ksr2, Bglap, Pald1, Scaper, Cgas, Foxd2, Ubac1,
KRT6C, Or52l1, CYP4F2, Rspo4, Krt5, Clec14a, Nxf2, Vat1, Crybb3, LY6S, Lefty1, Lrrc74b, Gphr, Pnma8b, Eme2, Pvalb, ZNF23, Kank2, Prss23, Agap3, Cgnl1, Sel1l3, Pdzd4, Ppm1k, Rnf185,
Cadps2, Ndufaf8, Pde8b, Slc66a3, Dlx2, PRAMEF7, Hfe, Igsf10, Col6a5, Lrrc57, Rac2, Sod2, Cybrd1, Adss1, Scrt1, Scfd2, Bhmt, Sec31a, Polr2b, Sox15, Inhba, SLC60A2, Lta, Ntn5, Tcn2,
Zc3h7b, Epha6, Ovca2, Lrp2, Elmod2, Pbld1, Nt5c2, Cpne5, Dock10, Acad10, Alk, Dhtkd1, Hmx1, Mmrn2, C1ra, OR2T5, Erlin2, Cdk13, Plcxd2, Stra6, Tekt5, Gusb, Lpxn, Kctd3, Akr1b10,
Krt34, Abcd2, Psapl1, Idh2, Arv1, Emc4, Asb16, Rpia, Nol4l, ZNF780A, Tgif2, Rnf112, Cep85l, Etf1, Zfp276, Zfp277, Sbf2, Zfp354b, Ackr4, Prr15, Pnck, Vps36, H2ac1, Psmd2, Agtr2,
Srd5a2, Ascl1, Pip5k1b, Foxn2, Nyap2, B4gat1, Ccl27a, Mansc1, Wnk1, Smarcb1, Cdc16, Nek11, Slain1, Ngfr, Epor, Sel1l, LOC102724652, Rnf41, COMMD3-BMI1, Castor2, Col6a3, Spata3, Lrrc7, Gspt1, Haus2,
Crtc1, Rxrg, Nhp2, Prickle1, Armcx1, Sgcd, Nccrp1, Ttll6, Pknox2, Chrm3, ZNF519, Fbxl20, Slitrk6, Itgb7, Wdr26, Fam89b, Etv1, Or10a3, Mrm2, Rcan1, Tubd1, Arl15, Gna14, Ube2h, Thumpd3,
Stx3, Spaca4, Fyb2, Spop, Agps, Slc9a7, Epx, Mrc1, Adrm1, Rtraf, Grm5, Gna11, Nr4a3, Tpbgl, Ptbp1, Ptprj, Cnbp, Pglyrp2, Tmem9b, Map3k1, Dlg5, Esam, Fam13a, Stx7, Snx13,
Vwc2, Fndc4, Pcdh18, Mipep, Mansc4, Fgf18, Dlgap3, Cpa1, Sowahb, Pdk3, Mtmr3, Nxn, Oaf, Cacna2d4, Lipt2, Trim44, Kl, St8sia6, Podxl, Cnmd, Amacr, Dag1, Sec13, Ramp2, Unc13d,
Zp4-ps, Pde11a, Kcnd2, Neo1, Ccdc85c, Mfsd1, T, Aipl1, Dhrs7, Tomm40l, Ppp3r2, Or2ag2, Vwa5a, Itgb3, Nalf2, Syt4, Birc5, Lrig1, Hephl1, ERVFRD-1, Lmtk2, Or3a1, Cavin3, Rragd, Aqp11,
Prr15l, Cdt1, Nphp4, Gstp1, Fadd, Ltb4r2, Chst12, Trhr, Kazn, Tspan5, Ryr2, Lmln, Fancd2os, Hcn4, Inpp4b, Abr, Mpzl3, Ckb, Zc3h12d, Rgsl1, Ndufs4, Nap1l1, Nova2, Slc22a2, Rspo3,
Rprm, Arf3, Slc35b4, Vcpkmt, Prkar1a, Rnf14, Kcna5, Pycard, Chfr, Cyb561d2, Ca9, Vstm5, Yipf4, Actr3b, Pik3cb, Mt3, Rcsd1, Plaur, Hdac11, Rnf183, Catsper4, Mtmr7, Sfrp5, Cxcr4, Exoc1l,
Pof1b, Dzip1, Foxb2, Siah3, Kif1a, PRR23B, Srp68, Fam111a, FXYD6-FXYD2, Cwc22, Carhsp1, Gabbr2, Zbed3, Fbxo11, Gzmb, Pdcd4, Krt80, Rims1, Loxl1, Krtap24-1, Syce1, DYNLT1, Fam81b, Zbtb12, Ppm1e,
Nrk, Myadml2, Ncmap, CCL21, CTAG1B, FAM236B, Strada, Anxa6, Htr3a, Rmnd5a, Ppp1r12b, Morn5, Heph, Jam3, Def6, Pycr1, Heca, Plekhn1, Sncb, Wfikkn2, Hgh1, Slc2a13, Rnf222, Acer1, Eif3e,
Tacstd2, Ccdc185, Tesc, Ccna2, RAET1G, Eif4ebp2, Ggnbp2, Cep76, Tbcc, Vsig2, Or4d10, Cdpf1, Lonrf2, Nsg2, Galnt6, Nps, Tcf7, Fam120c, Mapt, Klrc1, Cdc25b, Hsd3b1, G0s2, Tmem204, RBMY1D,
Pmpcb, Fbxw20, Eno1, Nrbf2, Trim52, Kmt2c, Acsl4, Cthrc1, Rasgrf2, H1f7, Sec16b, Yipf2, Scarf2, Sh2d3c, OR2A1, Mindy3, Fam50a, Slc12a6, Prrt2, Notch3, Tsc22d4, Macrod1, Parp12, Stk39, Desi2,
Fblim1, Nrg1, C1galt1, Kcnk5, Mmp9, Myog, Kctd6, Ergic2, Shisa6, Dnah3, Cmtm1, Lhx3, Nsd2, Rarres1, Iglon5, Rgs18, Smim45, Ptafr, Evc, Prmt7, Lmod1, Wnt4, Awat1, Ppcs, Atp1b2,
Slc25a33, Krt1, Abhd1, Cntnap4, Tmt1a, Tmem255a, Hnrnpu, Ap3m1, Cdan1, Gls2, Xkr6, Nova1, Ppfia4, Ctcf, Zfp74, Tbc1d2b, Dock11, Cd180, Mrgprx1, Srarp, Ric8b, Gtpbp2, Slc10a5, Musk, Ift54,
Syn1, OR7A17, Tpd52l2, Ptgdr, Hnrnpl, Dcaf12l2, Galp, Taldo1, Mcrip2, Mogat2, Ltbp4, Rgs17, Efcab12, Scube2, Eya2, Spag11a, Atxn7l1, OPN1MW3, Pde1a, OR1A2, Glyat, Pdxdc1, Mycl, Pkn2, Tmem101,
Cdh12, Trappc10, Masp2, Arhgap6, Naa30, Tll2, Vcan, Chdh, Prg2, Nufip2, Kctd8, Fuca1, Calm2, Scyl1, Phaf1, Marchf4, Slc29a1, Atp8a2, Fut1, Npc1, Sh3bp5, Dclre1a, Il2, Iqgap2, Cxadr,
Rnf26, Sstr1, Mblac2, Kbtbd13, Hmgcs2, Btbd17, Dnah9, Spire2, Pold4, Artn, Bmp2k, Sh2b2, Tas1r1, Sirpb1a, Cela3a, Rev3l, Fbxo42, Adat3, Ca5a, Tmie, Mfng, Dctn5, Pcdh10, Fndc1, Trub2,
Acp4, Fbp1, Rnf225, Rhbdl1, Csnk1d, Calcb, Nlrp14, Igfbpl1, Fam184b, Lama5, Rtn1, Sash3, Six5, Septin11, Tinagl1, Irx1, Rps6kb1, Entpd8, Insyn2a, Got2, Reln, Dtx4, Bmerb1, Smim40, Ccdc80,
Gdap1l1, Ube2ql1, Crnn, Igfbp5, Iffo2, Epcam, Atl2, Hnmt, Dpp3, Hectd2, H2ac20, Gga2, Ky, Kpna7, Snx11, Or52r1, Ctxn3, Igfals, Palb2, Pcmtd1, Nedd1, Tnip1, Soat2, Mettl23, Fam78b,
Klc1, Cuedc1, Snx14, Tpm2, Smad3, Myom1, Spsb4, Slc38a1, Saxo3, Vgll3, Crkl, Oxtr, Gabra2, Bdkrb2, Abhd16b, Prkca, Usp48, Mideas, Trpv6, Mc4r, Gab3, Dock6, Ncoa1, Eif1ax, Rnf228,
Ccer2, Nrg2, Shtn1, Camkmt, Chlsn, Aatf, Rnf182, Chuk, Ccdc85a, Nceh1, Fbxo33, Chodl, Pcsk9, Dpt, Fis1, Actr2, Prss48, Rapgef3, Tsc22d2, Esr2, Kcnn1, Parva, Pou4f1, Dach1, Plpp7,
Sec14l2, Dnajc10, Ipo4, Tnnt1, Mtch1, Dmrtb1, Hsp90aa1, Eva1c, Foxp2, Slc23a1, Phip, Ca3, Foxn1, Arhgap9, Ddost, Scand1, Nprl2, Or8a1, REG1A, Tmtc4, Slc51a, Adcy9, Zfp385c, Cldn23, Gabrg3,
Grk4, Arfgap2, Otos, Sft2d3, Impdh1, Lrrc8b, Foxf1, Hs2st1, Dnaaf2, Hsd3b7, Nmd3, Sp3, Aak1, Sirt7, Tnip2, Fdx1, ZNF233, Myo15a, Fzd9, Astn2, Fbxo43, Ptcra, Sorcs2, Thsd7b, Fam171a2,
Ruvbl1, Usp43, Ighmbp2, Treml1, Mrpl34, Rpusd4, Abcb1b, Esyt3, Tlr8, Bnipl, Ifi211, Mrps24, Dspp, Havcr1, Pdzd2, Tnpo1, Josd2, Omp, Dvl3, Ankrd17, Ncaph2, Scrib, Prr16, Sh2b3, Nefh,
Ca12, ZNF724, Slc16a7, Plekhf1, Shisa5, Bcorl1, Sdk2, Gbp6, Eif4h, Ltbp3, Nap1l5, Ptgdr2, OR2AK2, Timm29, Mafb, Hira, Ramp3, Mertk, Abhd12b, Sync, Cd248, Snph, Gfy, Cnksr3, Wiz,
Kdg4, Ajm1, B3galt4, Adgrf3, Caly, Pgf, Pou2f1, Ublcp1, Chrna6, Susd5, Agtr1a, Eng, Sema4f, Trim61, Fgfbp3, Foxr2, Hc, Stk4, Mindy2, Lhcgr, Pkhd1l1, Ptp4a1, Or5m3, Micu2, Myo1e,
Smim32, Amh, Lrrc9, Calb1, Ccr7, Smap2, Nipal4, Ift70b, Shisal2a, Dll3, Apip, Tpsb2, Usp19, Slc22a23, Ubl4a, Krt24, Lrrn1, Plscr1, CES2, Kdm8, Nanos2, KRTAP5-11, Ubl4b, Aldh1l1, Sgpp1,
Matn1, Ppp3cc, Gabra5, Bex2, Scamp5, Ptpmt1, Lct, Fbf1, Nfxl1, Cs, Atrx, Pate1, Ankrd52, Rnf152, Sox12, Col4a6, Rabl6, Gmpr2, Lmntd1, Lcmt2, Prl, Napb, Frmd5, Yrdc, Nudt19,
Lep, Krtap3-1, Clcn5, Alox12b, Rnf215, Pip4p1, Smad5, Sv2b, Yjefn3, Gsta5, Gstm1, Tet3, Lcn2, Ehmt2, Atp13a3, Grb2, Ch25h, Nenf, Aup1, Ehmt1, Dpp10, Gcnt7, Pla2r1, Mvb12b, Pold1,
Itgax, P2rx6, Raet1e, Kbtbd11, Foxi1, Ltk, Mrgbp, Klrb1, Slc72a1, Ncoa3, Bcl2a1a, Terb1, Rfc3, Slc26a1, Gpr6, Atg4a, Hspa12b, Dgki, Jag2, Cd79b, Pdia2, Camk2a, Edil3, Egr4, Gal3st3,
Atf3, Lrrc10b, Tmc8, Clec12a, Bmp1, Haus5, Ddr2, Kiss1, LOC107987479, Grik5, Slc24a4, Cyp8b1, ARMCX5-GPRASP2, Tmbim6, Dact2, Esyt1, Fbxw7, Gpr12, Ctnna2, Lgalsl, Obsl1, Pappa2, Ccsap, Fam20c, N4bp2l1,
Alkal2, Xtbd1, Cd9, Nnt, Proc, Epha1, Gsdmc, KRTAP4-5, SGO2, Cilp, Stab2, Ankrd37, Ubqln1, Zfp319, Brat1, Stub1, Gstt2, Ifnl2, Srgap2, Foxp3, Poll, Zbtb18, Mrpl49, Nhej1, Osbpl7,
Prss2, Exoc8, Ufm1, Dapp1, Il15, Fmn1, Tex46, Mtcl2, Sowaha, Lnpep, Ralyl, Dhx58, Bcl10, Ak9, Slc16a5, Anks1b, Hoxc13, Rab9b, Snca, Tspan14, Prmt6, Pgls, Mcam, Dus2

Set: ASCL2
